Organism: Mus musculus
Source: singleCellBase
Tissue: NA

Markers, PMID 33298926 (1):
Ptprc

Cell type: Hematopoietic cells, NA
Papers: TGFbeta-blockade uncovers stromal plasticity in tumors by revealing the existence of a subset of interferon-licensed fibroblasts
